# KYSE-70

Organism: Homo sapiens
Source: Enrichr library DepMap CRISPR GeneDependency CellLines 2023
Set type: genes whose CRISPR knockout reduces the fitness of a cancer cell line
Resource: https://depmap.org/

Genes (402):
IMPDH2 VEZT UQCC2 LGALS9B LGALS9 WDR36 MUC20 TUBD1 ANKRD52 NFE2L2 KDM8 KRT8 TBC1D28 MED7 ZNF689 DDX1 DIDO1 NDUFS1 GATB HSF1 DARS2 CWC25 ISCA1 NDUFS2 RBM12
MRPL2 MRPS17 GTF3C6 TACC3 SAP130 EPC1 COA6 CPAMD8 TEDC1 MRPL12 UMPS RALBP1 COX4I1 CCDC144A GON4L RPL15 DPH1 UTP14A AURKAIP1 MTIF2 MRPL22 SNRNP48 DCP2 PLEKHM1 MRPS26
TRNAU1AP COX19 INTS14 THRAP3 TSC22D2 EMC1 PNKP AARS2 NDUFB1 NOA1 MRPL14 EDC4 MYO1H UBE2V1 SLC25A33 TFB1M SLC35A1 LSM12 C1D IDH3A HAPLN2 ADAM11 MYBL2 ITGB5 JUN
CXCL2 DHX35 HIGD2A BTAF1 RTRAF ATXN10 ZC3H4 COX5B GOLGA6L6 DCTN1 ARID2 JTB TAF5L SLC4A7 VPS54 POC1A PSENEN HECTD1 PRAMEF18 MRPS15 RBFA QRSL1 MRPL16 EIF1AY ZNF236
EHMT2 MIIP FMNL1 RHOA RICTOR ARHGAP11A CAMLG SSBP1 MRM2 FOSL1 TRMT61A TMEM242 FBLIM1 NARS2 DDX28 COXFA4 GOLGA6B RPL6 PIK3R4 FZR1 ARPP19 PNISR RPS2 PFDN4 HSD17B12
TSFM DPY30 CTAGE9 VPS53 AMBRA1 SVBP COA7 ATP5MG PRPF39 ZC3H3 RPUSD4 TBC1D20 MRPL18 MRPL51 C9orf78 MTRF1L MRPS35 MRPS9 REV3L KHSRP RPL7L1 SLIRP SOX2 UQCRQ DNAJB6
FARS2 TRIT1 UBC RAB10 TRAPPC13 MRPS18B METTL1 ATG9A VPS45 MRPL24 RRN3 MRPS31 PYURF MRPL11 DNAJA1 AASDHPPT MRPL17 CSDE1 KIF14 SLC16A1 EEF1A1 NFE2L3 SIGLEC11 MRPL44 GFM1
GADD45GIP1 EP300 MICOS10 SLC39A10 BNIP2 FAM50A GLRX5 BET1 CRYGD MRPL46 CCDC43 HSD17B10 ERAL1 INHBE PDCD5 C1QBP AIFM1 RCC1L NAF1 BAP1 ARPC2 POLR2M METTL17 ZFC3H1 OST4
GET1 CPAP INTS4 ECE2 RPS10 TADA1 VPS52 IMMT UBE2S MRPS25 MRPS28 TFAP4 XRCC2 RB1CC1 LCE2C TPRKB NUTM2A SPRR1B PRORP TRMT10C STARD7 MRM3 ZC3H13 SNRPD3 DRAP1
SLC30A9 CDK5RAP3 MRPL19 PARS2 PTTG1 RARS2 TADA3 KLF5 RNF40 PDK2 PDE12 POLR1G RPSA RPL36A SMARCD1 RSAD1 FLII CYC1 WDR70 RPL35A EPHB3 KLF17 LEMD2 LCE1F KRTAP21-1
MRPS7 MRPL3 NAA35 MRPS6 KATNB1 PCM1 UBA6 PTDSS1 GOLT1B IBA57 USE1 TOR2A MAPRE1 PTBP1 EARS2 C1QTNF4 CEP55 FAM168A NONO TADA2B SLC33A1 SUPT20H ASCC3 PAXIP1 MRPL15
MRPL20 CA5A GRSF1 LRRC37B TUBE1 RIF1 CD276 MBTD1 SLC25A26 ARF6 MCMBP TUBB4B TEFM NDUFB5 ATP5ME DIAPH3 AKTIP ORC3 CLDN19 MED10 TAF6L KRTAP5-3 DHX30 MRPL23 PTCD1
NUP58 MRPL58 KRT33A MRPS18C RPL21 HARS2 SETDB1 GGT1 RBSN ALG10 MIMS1 PTK2 NPM1 TRAF2 CHAD BRCA1 GPATCH1 ZFP69 BIRC6 MRPL48 CTDNEP1 RTTN MRPS33 PIK3CA TIMM8A
TEN1 SMG1 CKS2 ASH2L PRDM10 INS CAD BARD1 AKT1 NDE1 MRPS2 WARS2 SMIM3 MIX23 PARL REXO2 MED19 PXN COX6C LARS2 EAF1 PPA2 TSLIG3B DNLZ FCGR1A
TAPT1 DYNLT4 PIK3R2 MTG1 ITGAV TP63 CNOT9 RFC1 GET4 MRPL54 VTI1B SLC25A28 COA3 ACACA COA5 MTERF3 MRE11 DNAJB11 TWNK RPL13A MRPS27 C18ORF21 UFM1 MRPL28 NSUN4
MRPL9 HNRNPA1L2 CHTOP YEATS2 CEP85 MAPKAP1 CCDC51 TGIF1 AQP7 TSEN34 MRPL50 TIMM50 MTERF4 YWHAZ CXXC1 RNF168 RPP25L CYB5B CIT FAM171A2 LST1 TRUB2 DICER1 RPL23A CMC1
GRAP TUFM
